microRNA set: blood coagulation fibrin clot formation
Species: Homo sapiens
Database: miEAA, miRPathDB GO Biological process mature

microRNAs (2):
- hsa-miR-29a-3p
- hsa-miR-29b-3p
